PMC9528698-NIHMS1835045-supplement-Supp Table 34 11.Xlsx-Control TTN-Gene TTN
Homo sapiens, Enrichr library Rummagene kinases

Study: PMC9528698
Set type: gene sets mined from supplementary tables of open-access papers
Resource: https://rummagene.com/

Genes (166):
UQCR11, PRDX5, LRIG3, PTHLH, ANGPTL4, PPEF1, S100A11, AK5, IFI27L1, EEF1A1, MTMR11, BFSP1, AP3M2, TOMM22, IFI27, RAMP2, MARCHF3, B2M, ITM2B, DYSF, RPLP0, UBE3D, ATP1B1, C1QC, PLVAP,
PPP1R3C, RPL29, NPPC, RNASE1, RHOC, GPAA1, RPS2, LIPC, RABAC1, MET, XKR4, TIMP1, INHBA, AQP3, S100A4, TNXB, CTSC, SERPINB9, SGCD, HSPA5, KCNJ16, CHST2, QSOX1, EMCN, RTN4RL1,
DKK3, ALPL, RPL15, OST4, PDE1A, IFITM2, HRCT1, MYH11, C5AR2, MGP, GNA14, HSPB8, LDHA, ANO4, FBXO34, TNC, CC2D2B, RPSA, RPS15, ATP6V1F, TPBG, BMPER, VAMP5, ENO1, TSPAN12,
SEMA3A, KCNJ2, MRPL17, LSR, TCEAL9, TRPM3, TLL1, MEIS2, IFITM3, AREG, TRIML2, CD84, NDST3, FGFR3, TMSB4X, CAVIN3, STAB1, PDE4D, ATP13A3, PLAT, RPLP2, CD9, ANO1, CCL2, DGKK,
CFD, RPL6, RAMP3, LTC4S, RPS16, FXYD5, HSPB1, RPS18, MMRN2, GJA4, OSBPL3, EEF1A1P5, TNXA, TM4SF1, NHSL2, SH3BGRL3, ADAMTS4, S100A6, RPSA2, MASP1, APOD, RPS23, ADAMTS1, SERPINB1, CEMIP2,
IER3, PCDH15, EMP3, MGST1, OPCML, CEP85, GUCY1A1, ACTB, PFN1, NTN1, SELENOM, ADAMTS6, ANKRD55, RPLP0P6, CHMP2A, EEF2, PRDX1, SCN10A, SDHAF1, CDKL5, MEST, GORASP2, CLU, PTMA, ALDH1A2,
CALCRL, TMEM108, DOK5, TIPE3, ENTPD1, ZNF804B, IFI27L2, TAX1BP3, CYP1B1, RPL35A, IGFBP6, RPL34, FTL, APBB1IP, PLA2G2A, RPL7
